Organism: Homo sapiens
Source: GTRD 20.06
Method: at least one ChIP-seq meta-cluster of the factor in the promoter, -1000 to +100 bp from the transcription start site

Bound genes (383):
MIB2, GABPB1, NR2C2, COPS7B, EXD3, RFC1, MED25, FGFR1OP2, TSHZ2, FRMD4B, RNPS1, NDUFA10, HEXIM1, KLLN, NEMF, BRWD1, PLCD3, ODAD2, ZNF593, ZNF276, DRAP1, MARCHF4, SALL2, REL, ITGB3BP,
SMARCD2, ENSG00000255966, ASAH1, FOXJ3, NBR1, SOX13, NCAM1-AS2, SESN1, XKR6, RTEL1, ENSG00000267002, SGMS1, MYO3A, ENSG00000256861, TRIM26, SLC33A1, ZNRF2, PTOV1-AS1, STMN3, ATP7B, ENSG00000274430, CZIB-DT, UCHL1-DT, AKAP9, ENSG00000272916,
ZCCHC4, MRPL39, CENPU, MRPS2, C1orf220, GAPDH, FRA10AC1, FRS3, SLCO5A1, NECTIN2, SLC39A3, HOXA4, CFAP418, MXD3, MED26, RPL11, CZIB, NDUFC1, KAT6B, NOXA1, UCHL1, ENSG00000255568, KMT5B, ENSG00000260927, SOD2,
SMG7-AS1, EFNB3, SLC16A1, SBK1, TMEM101, PFKFB3-AS1, OCEL1, RNU1-6P, QTRT1, GNAS, ARHGEF12, ZNF594, ZNF829, ZDHHC1, ENSG00000245281, GABPB2, SF3A3, ENSG00000254929, INTS12, CFAP20, ZCCHC24, SARAF, P3H3, C17orf75, NOP56,
LOC124903670, SNAP47, JMJD4, LLGL2, ENSG00000255054, TLE3, PLA2G15, CDON, PLEKHG2, WDR76, MAX, BMS1, LRRC59, FBRSL1, PPEF1, ZNF34, DNM3, ZSCAN12, TGS1, MTRFR, VPS9D1, POLR3E, VPS33A, NICN1, R3HCC1,
MAML3, INTS13, SCN1B, EFCAB7, RNF31, ENSG00000270761, EIF2D, NDUFC2-KCTD14, PGBD2, KDM1A, VARS1, IL23A, DIAPH1, PCDH9, CACNB3, ENSG00000258325, ENSG00000197182, PIH1D2, NSD1, MPHOSPH9, CCDC6, GNB2, PPCDC, INO80, MRPL4,
MRPL44, REL-DT, OCIAD1, ARMH3, NREP, TOP3B, AURKAIP1, PLCXD1, STX16-NPEPL1, PLEC, PTEN, BRF2, NBPF12, PLEKHA8, KCTD5, ENSG00000262879, RTEL1-TNFRSF6B, MRM3, WDR11, ENSG00000228393, NMT2, JPX, PAWRP1, AC142472.1, M6PR,
CSTPP1, ITFG2-AS1, GARIN5A, GBA1, ENSG00000267001, KMT2E, PBLD, PLK3, CTNNB1, ZBED8L, NR2F6, AJUBA, ZNF382, ITFG2, PEAK1, NOP16, MVK, TMEM187, MMAB, ENSG00000280426, ENSG00000226419, DPYSL5, ZNF213-AS1, TMEM183A, NDST2,
DDX50, ZBTB40, ANKRD13A, SSBP3, CCNI, ENSG00000226200, RERE, MTG1, B3GALT6, AC110285.6, ENSG00000244879, EMC10, GTF3C5, TPI1, NUS1, C5orf24, ATXN2, AGAP2-AS1, HDAC2, DOCK7, ELOVL7, EGR2, C6orf136, ACAT2, NICOL1,
KLRG1, NCAM1, MAP3K10, CD2AP, PAN2, ZNF3, SAMD8, ALG11, ZNF205, BRCA1, HCFC1, TMEM248, ATG2A, ENSG00000267340, NSFL1C, PDHB, TFAP2A, GLOD4, PIERCE1, CDC42SE1, C11orf68, MIR1302-3, CCDC107, RSL24D1, ENSG00000250061,
WDR24, FAM86FP, NPM1, PIK3R3, PNPLA3, ESRP2, ENSG00000283189, NUCKS1, LRP1, MAP3K5, HMG20A, FCHSD2, LUC7L, AGO3, CEP57L1, FBXW8, EPHA2, TMEM68, LINC01315, HELB, GANC, MOB1A, CUEDC2, UBB, UBTD1,
AL691432.2, ARID1A, CCDC124, CELSR3, RPL29, NKIRAS2, BET1L, HDAC8, SLCO5A1-AS1, FGD5-AS1, TNPO1, PFKFB3, ZNF649, MARCHF8, PSME2, TMEM87A, NDUFS7, ING5, SLC27A5, ENSG00000258457, LSM2, TTLL7, ENSA, PPP2R5B, ACKR2,
NUBP1, C1orf159, BET1, ENSG00000259132, RFX1, C1orf35, AC020978.4, SLC4A2, ENSG00000276784, HDDC3, MICU3, TM9SF4, AC010327.5, POFUT3, ENSG00000228624, DMAP1, NLRX1, NELFA, ENSG00000158169, WDR11-DT, SRRM2-AS1, REXO4, DOCK7-DT, VPS37C, NUTM2A-AS1,
DUS1L, PTOV1, SDF4, ZKSCAN2, ENSG00000260778, SLC25A6, XKR8, B4GAT1-DT, SEC13, EXOC7, MIR615, SPPL3, RIC8A, LRFN4, DDX55, HPS1, USP30, MIR3912, BRMS1L, DUSP1, NDUFC2, DRG2, ZNF594-DT, MCRIP2, ENSG00000124593,
SRRM2, ATP5MFP1, RSPO3, AC012313.9, GSTCD, MYO1C, CCNG1, PDE6D, SLC41A2, ENSG00000241990, ENSG00000141979, ENSG00000279901, LOC124900372, SMG7, STX16, ZKSCAN3, METTL26, MYLIP, IFNLR1, B4GAT1, FOXL1, TSPAN9, NOC2L, JPT1, HACD3,
PRKAA1, NKAPD1, HAP1, MTERF4, SLC44A1, CARS1, PDE8A, MTF2

Factor: ZNF524 (zinc finger protein 524)
